# CREB3L4 (cAMP responsive element binding protein 3 like 4)

Organism: Homo sapiens
Source: ChEA3 tissue library, other lower GI
Content: genes co-expressed with the factor in samples of this tissue

Co-expressed genes (300):
SPDEF, KCNG1, NME4, SUFU, PKMYT1, IFT27, SPATS2, MSX1, WDR77, SPOUT1, ALPL, HMGN5, C21orf58, NPDC1, PIAS3, OFD1, SRRM1, DLX5, CCDC170, SLC25A1, CRACR2B, MYL6B, PACSIN1, CDC20, TK1,
CETN2, BSCL2, HMGB3, HMGN3, ARFIP2, GATA2, RNASEH2A, TUBG1, SPA17, MORN2, FAM120B, HSBP1, H2AZ1, XAB2, COA8, PPM1G, C20orf96, DPCD, DNALI1, B9D1, STRA13, CCDC34, PSMG3, H2AX, RANBP1,
NUDT17, UBE2C, SLC26A4, EBP, SAXO4, ZCRB1, RUVBL2, RNF8, CHAF1A, SULT2B1, CHTF18, COX17, PHLDA3, ECI1, YDJC, ACYP1, GNG11, CFAP298, MNS1, RP3-454G6.2, PHYHD1, OVGP1, EMX2, NSDHL, CENPM,
SPAG4, ARRDC1, CFAP65, ENDOG, FARSB, TUBB4B, BIRC5, ENTREP1, UPF3A, TMSB10, SOX17, CCNO, DARS1, PRR15, FAM174B, RPL6, ATP5IF1, DNAJC9, TIPE1, ECI2, ID3, ATP5MG, CARS2, PYCR1, FAM229B,
CKB, DMKN, UFC1, SRARP, MGMT, TPPP3, ATP8B3, DNMT1, ATP5MC2, ERLN, BOLA2B, DKC1, SNRPF, STMN1, AC004381.6, SRP14, ARHGEF15, HEY2, DCXR, PSENEN, MRPL1, LRRC23, GTSE1, LPCAT3, HNRNPM,
HMGB2, PTRHD1, NSUN5P2, TCEA3, NDUFC2, THAP7, SAPCD2, LIG1, ARHGEF19, PIERCE1, MFSD2A, ADAM15, NDUFC2-KCTD14, MRPS15, ANAPC16, CYB5A, KIF9, RBM8A, MEA1, CKS2, ZMYND10, CENPS-CORT, IFT22, SPAG8, AHSA1,
GSTZ1, COX7C, PCBD1, LSM4, SDF2L1, NUDC, PTTG1, TXNDC17, MDK, PSMD7, TMA7, ST13, APOBEC3C, NDUFC1, TEDC2, COMMD4, NMRAL1, CIMAP3, SNRPG, ERGIC3, FBXW9, NDUFS8, CBY1, TRMT112, ASCC1,
MECR, TMEM190, C19orf53, RSPH14, ZNF282, CSRP2, AAAS, RFC2, ERG28, NDUFS5, PFDN6, LTO1, EFNA4, TNFSF13, KIF27, SPATA33, POLR3H, POLR2J, BUD23, SNRPC, MORN5, UBE2S, LSM7, PSMC3, ATP6V0E2,
SEM1, ARL4D, SMIM22, CFAP119, KHDRBS3, CDCA8, BCAT2, HMGN1P38, ARHGAP8, AIFM1, HMOX2, NDUFA3, TXN, TRAP1, TBCA, POLR2H, MYBL2, TMEM107, COX6B1, RABGGTA, ERP29, CFAP46, EIF4EBP3, ZWINT, DERL3,
H3-3A, SNRPD3, RASSF4, RPL38, ATP5MF, RPL27A, NSA2, FMC1, FANCA, LRRC46, TECR, TRAPPC6A, TEKT2, TMEM141, SNU13, CYB5D2, SERPINA6, ATP5MC1, OCEL1, PINX1, TIMCC, PMS2P7, DYNLT2B, EMC4, SURF6,
CAPSL, NAA38, BCAP31, CNPY2, LRMDA, NDUFV3, PET100, GOLGA2, TIMM8B, RSPH1, DLX6, CEACAM21, NHERF2, DRC3, THAP4, CDCA5, MRPL51, APRT, CFAP276, DNAAF4, DRC11, MRPL57, SAP18, MEAF6, ENY2,
WDR54, KIF22, DTX2, ATP5PF, PPOX, EIF2S2, CNPY3, DDX41, RPS28, TRPM2, SLC25A35, XRCC1, TRPT1, CLSPN, RP11-710M11.1, SCRN2, DNAI1, SDCCAG8, NDUFA2, CIMIP2C, PABPN1, SF3B6, H4C3, RUVBL1, CCDC24
